Gene set: PMC2839260__F1
Species: Homo sapiens
Database: Harmonizome dataset PFOCR Pathway Figure Associations 2023
Description: Schematic depiction of the signalling pathways stimulated by cholecystokinin (CCK) activation of the CCK1 receptor (Pathway Figure Optical Character Recognition, )
Study: PMC2839260
Link: https://pfocr.wikipathways.org/figures/PMC2839260__F1.html
Set type: pathway

Genes (7):
- MTOR (mechanistic target of rapamycin kinase)
- MAPKAPK3 (MAPK activated protein kinase 3)
- SHE (Src homology 2 domain containing E)
- MAPKAPK2 (MAPK activated protein kinase 2)
- CCK (cholecystokinin)
- EGFR (epidermal growth factor receptor)
- GRB2 (growth factor receptor bound protein 2)
